Organism: Homo sapiens
Source: Orphanet rare diseases and associated genes

Associated genes (1):
- NECTIN1 (nectin cell adhesion molecule 1): disease-causing germline mutation(s), PMID:10932188

Disease: Cleft lip/palate-ectodermal dysplasia syndrome
Zlotogora-Ogur syndrome is an ectodermal dysplasia syndrome characterized by hair, skin and teeth anomalies, facial dysmophism with cleft lip and palate, cutaneous syndactyly and, in some cases, intellectual disability.
Identifier: ORPHA:3253
Parent terms: is a Ectodermal dysplasia syndrome; is a Orofacial clefting syndrome; is a Multiple congenital anomalies/dysmorphic syndrome-intellectual disability; is a Genetic multiple congenital anomalies/dysmorphic syndrome-intellectual disability; is a Rare syndromic intellectual disability without multiple congenital anomalies/dysmorphic syndrome
